lateral preoptic area, PO1 part
Mus musculus, Enrichr library Allen Brain Atlas

Set type: genes expressed above or below the brain average in a brain structure
Resource: http://www.brain-map.org/

Up-regulated or higher (301):
Acvrl1, Adamts18, Adgrf4, Ahsg, Aldh18a1, Aldh1l2, Alppl2, Amacr, Aox1, Ap2m1, Ap4m1, Appbp2, Ar, Arf6, Arl10, Arl6, Arx, Ascl1, Aspdh, Aspn, Atg10, Avp, B3galnt1, B3gnt8, Bex4,
Bicdl2, Blcap, Boll, Bpifa1, Bpifb1, C10ORF10, C12ORF10, C17ORF58, C19ORF47, C22ORF23, C2ORF44, Cabyr, Cbx5, Ccn4, Ccnb1, Cd200r1, Cd247, Cd5, Cd53, Cd8b1, Cd99l2, Cdkn2c, Cebpe, Cenph, Cfap68,
Chad, Chrna10, Clec4g, Cln3, Cmtm7, Cnot10, Col2a1, Col6a2, Col9a2, Colec11, Coq7, Coro1c, Scp2, Cwc15, D2hgdh, Dapk2, Dclre1b, Dcxr, Ddx39b, Ddx52, Depdc7, Dnaaf11, Dnajb4, Dock6, Dpagt1,
Eaf2, Ebf4, Ecel1, Eno4, Enox2, Epm2aip1, Eppin, Ern1, Erp29, Esr1, Exosc7, Ezr, Fabp1, Fam53a, Fbxl4, Fgd6, Fkbp3, Frg1, Fstl5, Gabrg1, Gabrq, Gad2, Gal, Galr1, Get1,
Gnai3, Gnmt, Golga5, Gpatch2, Gpc3, Gpr22, Gpr62, Gpx3, Grik1, Gsta3, Gtf2h1, Gtf2h2, Gtf3c5, Gtf3c6, Ngb, Guca2a, Hapln1, Haus4, Heatr6, Hdc, Hoxa10, Hsd17b2, Htr3b, Iapp, Idh1,
Ifit1bl2, Igf2bp1, Ints9, Itgal, Itih3, Jmjd8, Kcnip1, Kcnv2, KIAA0895, Kif18a, Kin, Klhl5, Kmt5c, Kprp, Krt84, Kti12, Lair1, Lap3, Ldoc1, Lhx6, Lmo1, LOC81691, Lsm2, Luc7l, Magel2,
Magohb, Magt1, Mb, Mbl2, Mcm4, Mesd, Mest, Mettl1, Mettl21a, Mettl22, Mfng, Mgat1, Mpg, Mpo, Msx2, Mttp, Muc13, Myl6b, Mypn, N4bp1, Ndn, Ndufa12, Nenf, Ngfr, Nipal4,
Nlrc5, Nlrx1, Nme3, Npl, Nr2c1, Nr2f2, Nrg4, Nt5c1b, Ntrk1, Nts, Nupr1, Ocm, Oprk1, Or51a7, Oxt, P3h3, Pacrgl, Pafah1b2, Pafah2, Pah, Pbx1, Pcdh17, Pcdh8, Pdia2, Pdzrn4,
Pebp4, Peg10, Pex7, Pgr, Phospho2, Pnoc, Podxl2, Pola1, Ppih, Rax, Pus7, Qpct, Rab27b, Rab7b, Rassf7, Rbm17, Rbmx2, Rgs10, Rhbdd2, Rhebl1, Ripk3, Rnase13, Rps15, Rps21, Rtl3,
Rubcnl, Rxfp3, Sass6, Scara5, Sec22a, Sema3c, SERPINA1, Sigirr, Sla2, Slc10a4, Slc15a2, Slc1a4, Slc25a24, Slc25a32, Slc25a34, Slc26a3, Slc32a1, Slc5a2, Slc6a16, Smarca4, Smc5, Smpd2, Spata9, Ssh1, Stat5b,
Stmn3, Styxl1, Sycn, Syde2, Syngr3, Syt15, Tac2, Tacr3, Tap1, Tars1, Tbc1d16, Tcea1, Tcerg1l, Tcl1, Tex22, Tfap2e, Thsd7b, Tlx2, Tmem161b, Tmem176a, Tmem183a, Tmem190, Tmem38b, Tmem86a, Tnfsf14,
Tox4, Trex1, Trh, Trim55, Trp73, Tubg2, Txndc11, Txndc2, Txndc5, Txnrd2, Uba1, Ube2l6, Ufsp1, Ung, Vars1, Vat1, Wdpcp, Xpc, Zbtb2, Zbtb7b, Zfp263, Zfp42, Zfp518a, ZNF444, ZNF483,
Zxdc

Down-regulated or lower (300):
A1bg, Aard, Abcb8, Abcc4, Abcc5, Abcc8, Acaa2, Acadm, Actl6a, Adamts20, Adcy1, Adgra2, Adgrg4, Adora1, Agbl4, Agxt2, Ak8, Akap13, AKR1C3, Anks1, Anxa11, Aoc2, Ap1g2, Appl1, Arhgef37,
Arl6ip4, Asb5, Atg9a, Atp6v0a1, Atp9b, Bag5, Bbs1, Bin3, Brd9, Brsk2, C11ORF87, C18ORF54, C4ORF50, C9ORF40, Cbln3, Cbx8, Ccdc66, Cd164l2, Cdk5rap2, Cep55, Cep57, Cep72, Chlsn, Cibar1, Clgn,
Clybl, Cog5, Col27a1, Coxfa4l2, Ctdp1, Dars1, Dhrs4, Dhx37, Dio2, Dmxl1, Dnaaf10, Dscam, Ehmt2, Eif1ax, Eif2b3, Ell2, Elovl2, Elp4, Eml4, Ercc6l, Eri1, Exoc4, Exoc5, Exoc8, Faah,
Fam234a, Fam8a1, Farp1, Fbxl17, Fbxw8, Fgf13, Fmo4, Foxk2, Fsip2, Fut7, Gbf1, Gfod1, Gfral, Glrx5, Glt8d2, Glud1, Gpam, Gpr158, Gprc6a, Gramd1b, Gramd2a, Grb14, Gspt1, Gtf2a1, Gtf2e1,
Gtf2h5, Gtpbp1, Gyg1, Has3, Hdac9, Hecw1, Helb, Hif1an, Hkdc1, Hmgcl, Igf1r, Inhbb, Inpp4a, Ints11, Irag2, Jrkl, Kansl1l, Katnb1, Kcnj3, Kcnn1, Kcnq2, Kctd3, KIAA1377, KIAA1614, Kif1c,
Kif27, Kpna2, Kptn, Krt73, Kyat3, Lamtor3, Laptm4a, Larp6, Lgals3, Lipf, Lmf1, Lrig2, Lrp4, Lrrfip1, Man2a1, Mapk13, Mark1, Mbd2, Mcm2, Med24, Med4, Mettl13, Mier3, Mipol1, Mlf1,
Mllt6, Mon1a, Mrps34, Mtch2, Mtf2, Mthfd2l, Mxd1, Myb, Mylk3, Ncapd3, Ncapg, Ncbp2, Ndufa1, Ndufa3, Nek1, Nkd1, Nlrp4e, Noct, Nol10, Notch1, Notch4, Nox1, Nphp4, Nuak2, Nup133,
OR51T1, Ostn, Pacsin3, Paip1, Pakap, Paqr9, Patj, Pcdh9, Pcgf3, Pdhx, Phf20, Pias3, Pigm, Plaa, Pls1, Plxdc1, Polr2a, Ppfia1, Preb, Psd4, Ptk7, Purg, Rab10, Rab3ip, Rabgap1,
Ralgapa1, Rap1b, Rb1, Rbl2, Rbm41, Rgs6, Rhpn1, Rims4, Ripk2, Rnf115, Rnf166, Rnf217, Rnf41, Rpa1, Rpgrip1, Rpp14, Rps6ka3, Rtf1, Ruvbl1, Rwdd1, Rwdd4a, Sae1, Scgb3a1, Scrt2, Selenoi,
Senp5, Septin5, Septin7, Serpinb12, Skic8, Slc16a6, Slc16a9, Slc38a12, Slc7a7, Smc2, Spag6, Spata20, Srpk2, St3gal6, Stag1, Stard10, Stk3, Stoml3, Suds3, Sv2b, Taf2, Tarm1, Tas2r131, Tbc1d1, Tbc1d12,
Tbx10, Tcf12, Tdp2, Tg, Thumpd2, Tigd5, Tlr7, Tmed6, Tmem150c, Tmem170, Tmem216, Tmem44, Tmprss11e, Tnks2, Tomm22, Tpcn1, Ttll7, Txlna, Ube2g1, Ube3c, Ubxn11, Ugcg, Utp3, Uxs1, Vax2,
Vgll1, Vps13a, Vps25, Wdfy1, Wdtc1, Wrap53, Wwp1, Xkr8, Zbbx, Zbtb16, Zbtb42, Zbtb8os, Zc3h7b, Zfc3h1, Zfp128, Zfp142, Zfp354b, Zfp62, Zmat3, ZNF180, ZNF519, ZNF565, ZNF665, Zp3, Zswim7
